# felodipine pharmacokinetics pathway

Organism: Rattus norvegicus
Source: Rat Genome Database Pathway Ontology annotations
Evidence codes: ISO sequence orthology

The pathway of processing - absorption, distribution, metabolism or elimination - of felodipine. The drug is a calcium channel blocker used in the treatment of high blood pressure.  Genetic variations can result in changes in the availability of the drug.

Genes annotated directly (3):
- Cacna2d2 (calcium voltage-gated channel auxiliary subunit alpha2delta 2): ISO from SMPDB
- Cacna1c (calcium voltage-gated channel subunit alpha1 C): ISO from SMPDB
- Cacnb1 (calcium voltage-gated channel auxiliary subunit beta 1): ISO from SMPDB

Identifier: PW:0002469
Parent terms: is a felodipine drug pathway
